Gene set: Heterochromia iridis
Species: Homo sapiens
Database: Enrichr library Rare Diseases AutoRIF ARCHS4 Predictions
Set type: genes associated with a disease
Resource: https://amp.pharm.mssm.edu/geneshot/

Genes (200):
SLC24A5, TFAP2A, RPTOR, NUMA1, PTBP1, GATAD2A, CSPG4, PLXNA1, ARHGEF11, POM121, HNRNPL, HUWE1, ASXL1, PRRC2A, INCENP, DVL3, CIT, CABLES1, BACE2, SRCAP, SCAF1, SPTBN1, NDST1, ESPL1, SMPD4,
PRR12, UBR4, CABIN1, NOP9, UBTF, EXOC3, NAV2, DHX37, BLTP2, MYO5A, FAM168B, INPPL1, TYRP1, SF1, PES1, PCNX3, SYMPK, SMG5, PLOD3, NELFB, GPR143, HNRNPUL1, FLNA, MMP17, E2F1,
SKI, ERF, MYBBP1A, DDX42, RP11-958N24.1, ST3GAL4, TRRAP, RANGAP1, HIRA, NPLOC4, SLC1A4, INTS1, EP400, SNRNP200, FARP2, MTA1, DNM2, ABL1, SEPTIN9, SLC45A2, FMN1, RAI1, SLC16A6, AKT1, USP19,
MEGF8, SSRP1, GSTP1, ANAPC2, ILF3, WDR81, TRIO, CHD4, TRPM1, DYNC1H1, TBC1D16, LARP1, POLR2A, TAOK2, MCM3AP, HMG20B, NCAPD2, HDLBP, PTTG1IP, LMNB2, PIEZO1, CHERP, MPRIP, HTT, MLANA,
TYR, PTPN23, SLC4A2, CLUH, CNOT1, VAT1, RUSF1, DDB1, MITF, TTYH3, IQGAP3, DDX11, EIF4G1, NCOR2, NEURL4, SREBF2, SBF1, ATN1, PHACTR1, MKI67, BAG6, BCAN, MICAL3, EEF2, PKD1P1,
HMGXB3, EIF3B, GCN1, VARS1, AP3D1, PRKDC, ZC3H7B, PLCG1, TRIM28, CIC, MAZ, UPF1, PMEL, TAF15, CENPB, U2AF2, ARFGAP1, STRN4, ITPKB, DCT, GAPDHS, ARHGAP35, TEKTIP1, HERC2, ACIN1,
ACTN4, MTCL2, CLCN7, CPSF1, FOXM1, SRRM2, PRPF19, CAD, SUPT6H, SELENON, URB1, SETD1A, PRRC2B, SRRT, ATXN2L, TBC1D9B, PHRF1, GANAB, DAG1, OCA2, MTOR, PRPF8, KHSRP, TBCD, CDK2,
ANKRD52, FBXL19, SEC16A, USP22, GTF3C1, SOX10, HCFC1, CDC42BPB, KDM5C, LONP1, KIFC1, SLC39A7, CCAR2, SLC7A1, FUS, MDC1, PRKCSH, RAVER1, RNF40, MTSS2, CTNNB1, SCRIB, SORT1, TNPO2, TRAF7
